Organism: Homo sapiens
Source: ChEA3 tissue library, retina
Content: genes co-expressed with the factor in samples of this tissue

Co-expressed genes (300):
ANXA6, NRSN2, COPS7A, TRAPPC1, PCYT2, ZNF580, PCDHGC3, SNX17, AP003419.11, PRAF2, TMEM143, UBE2L3, LAMTOR1, RTL8C, PDZD11, SHISA4, TXN2, PORCN, TCEAL8, CUEDC2, SLC35A4, ZBTB45, GCSHP3, NEDD8, SNAPC2,
TCTA, RAB1B, SORBS3, PPDPF, VPS25, ACTR1A, FLOT2, PMM1, ZNF784, CTD-2021A8.3, BTBD2, RPS26P6, CBLN3, AP2M1, TADA3, ETV2, ARL2, RPSAP70, AP2S1, PACS1, UROS, EPHX1, IDH3G, SF3B2, PSMC5,
FIBP, TMED10P2, NDUFA12, SAMM50, ZNF358, PEF1, BEX3, TMEM171, RAB11B, PCGF2, PAF1, TMT1B, NUBP1, CAPNS1, NAT14, NDUFA8, OTUB1, NBDY, VEGFB, ATN1, AP2A1, GYG1, ASMTL, PPP1R11, BABAM2,
ARL2BP, URM1, LENG1, RP11-343C2.11, P2RX6, DYNLRB1, WASHC3, ATP5PO, PPP2R1A, RABGGTA, CDPF1, MAPK3, SRP14, PTPA, RPS9, CHMP2A, LYPLA2, SNX12, TMEM219, RARA, C11orf68, COX6B1, CFAP184, NDUFB10, GET3,
RP11-673E1.3, MLST8, CTDNEP1, COPZ2, MRPL40, GOT2, GBF1, MLLT1, ERMAP, TFPT, FIZ1, SH3BGRL3, PITRM1, POLRMTP1, BCKDK, SUMO3, ESS2, TCF25, SPDYE12, SLC25A6, C19orf53, PPARD, AL590763.16, CARD19, GTF2F1,
MED16, RP4-800G7.1, XRCC1, ATP5MK, TBC1D17, MIEN1, EHD3, RNF181, YIPF3, RNF26, SMPD1, PLAAT4, DYRK1B, MRPL43, SHBG, NDUFAF3, SLC25A11, SF3A2, BET1L, RNF167, LDOC1, PNKD, PPP1R7, EVI5L, PCDHGB5,
MRFAP1, DCTN1, MPDU1, CD81, DNAL4, RAB5C, SCYL1, HNRNPUL1, DCTN3, ZNF575, NPRL3, SART1, MVP, RRAGA, RFX1, MED15, THY1, LCMT1, BANF1, CTF1, AC024592.12, DEXI, NR1H2, ZNF524, OST4,
BCAP31, GSK3A, PCDHGB7, USP5, GAMT, ATP6V1F, VPS9D1, FAM167A, RABAC1, SLC61A1, RNASEK, TMEM141, PDK2, ITGB7, TLE5, CSTB, PIAS3, RPL28, TMEM256, FAH, SOD1, CNP, RTL8A, SLC6A8, ZNF574,
RPS24P8, CREB3, MICOS13, CASTOR1, THTPA, TBC1D22A, AMPD2, MYG1, PKM, ATP6V1G3, HCFC1R1, SUPT4H1, LHPP, RP11-889L3.4, HSPBP1, STING1, ATP5MG, RPS6KA2, UBL7, ERG28, ALDOA, TMUB2, RP11-175B9.3, HEXIM2, TRAPPC6A,
ZNF319, GORASP2, TCEA2, PSMB1, NANOS3, SOD3, CCDC92, KCNK7, SCAMP3, SGTA, ATP6V0C, NHERF2, SPATA20, CLPTM1, POLR2E, VEPH1, COA3, PTPN23, IFFO1, FBRS, SCARA3, AC013442.1, GS1-388B5.6, IGHVIII-76-1, IGKV2-18,
IGKV6D-41, IGLV2-28, IGLV3-24, KRTAP9-7, LL22NC03-102D1.16, LLPHP1, MOB1AP2, NEK4P1, NPAP1P7, OR4A7P, OR5H5P, MRM3P1, RP1-138A5.2, RP1-321E8.4, RP11-1267H10.1, RP11-14J7.1, RP11-183E24.1, RP11-284H12.1, RP11-303G3.10, RP11-368E13.1, RP11-440D17.1, RP11-467M13.3, RP11-468N14.1, RP11-485B17.12, RP11-56L13.6,
RP11-758H6.1, RP11-812E19.9, RP3-437C15.2, RP4-655C5.7, RP5-1125M8.3, RP5-905H7.4, RP6-166C19.22, RPL30P9, TRBV8-1, RP1-95L4.4, STX5, PRR12, LRRC41, RTP4, SMIM26, FHIP2B, PGD, GTF3A, PRDX5, GPR137, CCDC97, TRMT112, NDUFB3, AL513523.1, AL513523.2

Transcription factor: BATF2 (basic leucine zipper ATF-like transcription factor 2)
